GOLGA8H
Homo sapiens, miEAA, miRTarBase mature

microRNAs (11):
hsa-miR-7161-5p, hsa-miR-5703, hsa-miR-4531, hsa-miR-620, hsa-miR-548u, hsa-miR-1270, hsa-miR-4424, hsa-miR-4325, hsa-miR-4434, hsa-miR-4516, hsa-miR-8087
